# Heterotrimeric G-protein signaling pathway-Gi alpha and Gs alpha mediated pathway

Organism: Homo sapiens
Source: Harmonizome dataset PANTHER Pathways
Set type: pathway
Association: protein-pathway associations from curated pathways
Measurement: association by literature curation

Genes (125):
- ADCY2 (adenylate cyclase 2)
- RGS5 (regulator of G protein signaling 5)
- GNG2 (G protein subunit gamma 2)
- RGS9 (regulator of G protein signaling 9)
- PRKACA (protein kinase cAMP-activated catalytic subunit alpha)
- PRKACG (protein kinase cAMP-activated catalytic subunit gamma)
- DRD2 (dopamine receptor D2)
- GNG8 (G protein subunit gamma 8)
- PHKB (phosphorylase kinase regulatory subunit beta)
- CREB3 (cAMP responsive element binding protein 3)
- GYS2 (glycogen synthase 2)
- PYGL (glycogen phosphorylase L)
- KCNJ5 (potassium inwardly rectifying channel subfamily J member 5)
- ADCY1 (adenylate cyclase 1)
- GRM3 (glutamate metabotropic receptor 3)
- GRK6 (G protein-coupled receptor kinase 6)
- ADRA2B (adrenoceptor alpha 2B)
- RGS12 (regulator of G protein signaling 12)
- GPSM1 (G protein signaling modulator 1)
- KCNJ6 (potassium inwardly rectifying channel subfamily J member 6)
- RGS4 (regulator of G protein signaling 4)
- HTR1E (5-hydroxytryptamine receptor 1E)
- GSK3B (glycogen synthase kinase 3 beta)
- ADRB1 (adrenoceptor beta 1)
- SSTR3 (somatostatin receptor 3)
- ADRB3 (adrenoceptor beta 3)
- RAP1B (RAP1B, member of RAS oncogene family)
- GNB2 (G protein subunit beta 2)
- ADCY3 (adenylate cyclase 3)
- DRD4 (dopamine receptor D4)
- PRKAR2B (protein kinase cAMP-dependent type II regulatory subunit beta)
- GRM8 (glutamate metabotropic receptor 8)
- HTR5A (5-hydroxytryptamine receptor 5A)
- GNB1 (G protein subunit beta 1)
- GNAI2 (G protein subunit alpha i2)
- CLTA (clathrin light chain A)
- CREB1 (cAMP responsive element binding protein 1)
- PHKG2 (phosphorylase kinase catalytic subunit gamma 2)
- CREBBP (CREB binding lysine acetyltransferase)
- CLTC (clathrin heavy chain)
- HTR1B (5-hydroxytryptamine receptor 1B)
- GNG4 (G protein subunit gamma 4)
- RGS19 (regulator of G protein signaling 19)
- GRK4 (G protein-coupled receptor kinase 4)
- ADCY7 (adenylate cyclase 7)
- HTR6 (5-hydroxytryptamine receptor 6)
- SSTR4 (somatostatin receptor 4)
- RGS13 (regulator of G protein signaling 13)
- RGS8 (regulator of G protein signaling 8)
- GPSM2 (G protein signaling modulator 2)
- GSK3A (glycogen synthase kinase 3 alpha)
- RGS16 (regulator of G protein signaling 16)
- GNGT2 (G protein subunit gamma transducin 2)
- RGS14 (regulator of G protein signaling 14)
- GNGT1 (G protein subunit gamma transducin 1)
- GRM7 (glutamate metabotropic receptor 7)
- OPRL1 (opioid related nociceptin receptor 1)
- PRKAR1A (protein kinase cAMP-dependent type I regulatory subunit alpha)
- OPRM1 (opioid receptor mu 1)
- RGS6 (regulator of G protein signaling 6)
- RGS10 (regulator of G protein signaling 10)
- HTR1F (5-hydroxytryptamine receptor 1F)
- GNAI1 (G protein subunit alpha i1)
- GNG3 (G protein subunit gamma 3)
- CREB3L2 (cAMP responsive element binding protein 3 like 2)
- PHKG1 (phosphorylase kinase catalytic subunit gamma 1)
- PHKA2 (phosphorylase kinase regulatory subunit alpha 2)
- ADORA1 (adenosine A1 receptor)
- HTR4 (5-hydroxytryptamine receptor 4)
- PRKAR1B (protein kinase cAMP-dependent type I regulatory subunit beta)
- HTR7 (5-hydroxytryptamine receptor 7)
- HTR1D (5-hydroxytryptamine receptor 1D)
- CLTCL1 (clathrin heavy chain like 1)
- GNAI3 (G protein subunit alpha i3)
- PYGM (glycogen phosphorylase, muscle associated)
- GRK1 (G protein-coupled receptor kinase 1)
- CREB3L3 (cAMP responsive element binding protein 3 like 3)
- KCNJ3 (potassium inwardly rectifying channel subfamily J member 3)
- RGS2 (regulator of G protein signaling 2)
- GRK2 (G protein-coupled receptor kinase 2)
- GRM6 (glutamate metabotropic receptor 6)
- GRM4 (glutamate metabotropic receptor 4)
- ADRA2C (adrenoceptor alpha 2C)
- OPRK1 (opioid receptor kappa 1)
- CREB5 (cAMP responsive element binding protein 5)
- ADCY8 (adenylate cyclase 8)
- RGS3 (regulator of G protein signaling 3)
- GNAL (G protein subunit alpha L)
- RGS11 (regulator of G protein signaling 11)
- CHRM2 (cholinergic receptor muscarinic 2)
- OPRD1 (opioid receptor delta 1)
- RGS17 (regulator of G protein signaling 17)
- CREB3L4 (cAMP responsive element binding protein 3 like 4)
- GNG7 (G protein subunit gamma 7)
- ADCY9 (adenylate cyclase 9)
- GRK7 (G protein-coupled receptor kinase 7)
- RGS1 (regulator of G protein signaling 1)
- PYGB (glycogen phosphorylase B)
- ADCY5 (adenylate cyclase 5)
- SSTR2 (somatostatin receptor 2)
- GRM2 (glutamate metabotropic receptor 2)
- SSTR5 (somatostatin receptor 5)
- ADRB2 (adrenoceptor beta 2)
- GNG5 (G protein subunit gamma 5)
- GYS1 (glycogen synthase 1)
- GRK3 (G protein-coupled receptor kinase 3)
- PHKA1 (phosphorylase kinase regulatory subunit alpha 1)
- KCNJ9 (potassium inwardly rectifying channel subfamily J member 9)
- CREB3L1 (cAMP responsive element binding protein 3 like 1)
- RAP1A (RAP1A, member of RAS oncogene family)
- CLTB (clathrin light chain B)
- GRK5 (G protein-coupled receptor kinase 5)
- ADORA3 (adenosine A3 receptor)
- GNG10 (G protein subunit gamma 10)
- PRKACB (protein kinase cAMP-activated catalytic subunit beta)
- RGS18 (regulator of G protein signaling 18)
- CHRM4 (cholinergic receptor muscarinic 4)
- HRH2 (histamine receptor H2)
- GNG12 (G protein subunit gamma 12)
- ADCY4 (adenylate cyclase 4)
- RGS7 (regulator of G protein signaling 7)
- ADCY6 (adenylate cyclase 6)
- PRKAR2A (protein kinase cAMP-dependent type II regulatory subunit alpha)
- SSTR1 (somatostatin receptor 1)
- HTR1A (5-hydroxytryptamine receptor 1A)

Link: http://www.pantherdb.org/pathway/pathDetail.do?clsAccession=P00026
